Placental abnormalities (excl neoplasms)
Homo sapiens, DisGeNET, all sources

UMLS: C0852262
Class: Disease or Syndrome

Score below 0.1, mostly text-mined (12):
- ANPEP (alanyl aminopeptidase, membrane)
- BMP7 (bone morphogenetic protein 7)
- CSH1 (chorionic somatomammotropin hormone 1)
- CSH2 (chorionic somatomammotropin hormone 2)
- CSHL1 (chorionic somatomammotropin hormone like 1)
- MMP9 (matrix metallopeptidase 9)
- NOS3 (nitric oxide synthase 3)
- SLC20A2 (solute carrier family 20 member 2)
- GCM1 (GCM transcription factor 1)
- MFN2 (mitofusin 2)
- ATG7 (autophagy related 7)
- LAMA1 (laminin subunit alpha 1)
